Organism: Rattus norvegicus
Source: Gene Ontology annotations
Aspect: biological process
Evidence codes: ISO sequence orthology

Genes annotated directly (4):
- Eif2ak3 (eukaryotic translation initiation factor 2 alpha kinase 3): involved in, ISO
- Eif2ak4 (eukaryotic translation initiation factor 2 alpha kinase 4): acts upstream of or within, ISO
- Eif2s1 (eukaryotic translation initiation factor 2 subunit alpha): acts upstream of or within, ISO
- Ppp1r15a (protein phosphatase 1, regulatory subunit 15A): involved in, ISO

Further genes annotated to more specific terms (5):
- Nck2 (NCK adaptor protein 2)
- Nck1 (NCK adaptor protein 1)
- Dnajc3 (DnaJ heat shock protein family (Hsp40) member C3)
- Impact (impact RWD domain protein)
- Pml (PML nuclear body scaffold)

GO term: regulation of translational initiation in response to stress
Any process that modulates the frequency, rate or extent of translation initiation, as a result of a stimulus indicating the organism is under stress.
Identifier: GO:0043558
Synonyms: regulation of translation initiation in response to stress
Parent terms: is a regulation of translational initiation; is a regulation of translation in response to stress
Child terms with annotated genes: regulation of translational initiation by eIF2 alpha phosphorylation (1); negative regulation of translation in response to oxidative stress (1); regulation of translation initiation in response to endoplasmic reticulum stress (4); regulation of translational initiation in response to starvation (1); regulation of cytoplasmic translational initiation in response to stress (2)
